TG(18:3(9Z,12Z,15Z)/16:1(9Z)/18:4(6Z,9Z,12Z,15Z))
Homo sapiens, Harmonizome dataset HMDB Metabolites of Enzymes

Link: http://www.hmdb.ca/metabolites/HMDB55205
Set type: metabolite
Association: protein-metabolite associations by manual literature curation
Measurement: association by literature curation

Genes (34):
APOA1, APOA4, APOA5, APOB, APOC3, APOE, CD36, CEL, CES1, CETP, CPT1A, CPT1B, CPT2, DGAT1, DGAT2, LIPA, LIPC, LIPE, LIPF, LIPG, LPL, MGLL, MOGAT1, MOGAT2, MOGAT3,
MTTP, P4HB, PLB1, PNLIP, PNLIPRP1, PNLIPRP2, PNPLA3, PNPLA4, SLC27A1
